Organism: Caenorhabditis elegans
Source: WormBase anatomy annotations

Genes expressed here (6):
- egl-18 (Putative transcription factor egl-18): WBPaper00004833
- elt-6 (Transcription factor elt-6): WBPaper00004833
- hcp-3 (Histone H3-like centromeric protein hcp-3): uncertain, WBPaper00005281
- hlh-14 (Helix-loop-helix protein 14): WBPaper00006354 | enriched, WBPaper00061340
- hlh-3 (Helix-loop-helix protein 3): WBPaper00053860 | enriched, WBPaper00061340
- ten-1 (EGF-like domain-containing protein;Teneurin-1;Tox-GHH domain-containing protein): WBPaper00025239

Genes expressed here: enriched, WBPaper00061340 (298):
famh-161, pmp-3, ift-81, arrd-4, ccep-135, aqp-12, erh-2, R01H2.8, ifta-1, srd-4, mks-3, F31D4.8, R11G1.2, F32E10.5, xbx-4, cdc-25.1, Y50C1A.2, fbxb-69, F54D5.5, unc-129, C40H5.2, knl-2, K04F10.2, ugt-50, ZK930.6,
bbs-4, syd-9, nphp-1, nud-1, osm-6, R13A5.11, fbxa-81, sax-2, F53G12.4, cdh-12, ptp-1, ptc-1, osm-12, W04A8.1, brd-1, C07H4.1, amx-1, F46H5.5, C33A12.3, nonu-1, rig-5, C48B4.3, cho-1, ral-1, tyms-1,
C18D11.7, T02C1.2, fbxb-45, nkb-3, F16F9.1, F13A7.14, Y50E8A.5, vab-1, arl-6, attf-4, dhhc-11, C23F12.4, tbx-2, mks-5, F40H3.6, tctn-1, cyb-2.1, F48E3.9, myrf-1, skr-21, cdk-1, kola-3, kal-1, C48D1.1, F35D2.3,
cpar-1, del-2, H37A05.4, F58D2.3, nlp-45, tba-9, egl-5, bbs-1, C07A9.9, sto-1, npp-26, mks-2, fbxc-32, Y70C5A.4, ifta-2, C17E4.10, F53C3.11, cdt-1, C53C11.1, hmg-1.1, cya-1, bug-1, mksr-1, osm-1, hmg-11,
Y22D7AL.6, F12A10.1, C06A6.7, dyf-11, sem-2, enee-1, E01G4.5, ZC13.2, R12H7.4, tbcb-1, ift-20, dyf-17, hil-3, R07E5.17, C06E1.1, bmk-1, F57G12.1, ntl-2.2, F59G1.4, fkh-8, clc-2, nop-1, T19H5.4, tub-1, lin-17,
C33A12.4, ZK512.1, C24H12.1, Y39E4B.6, kbp-2, cks-1, mix-1, sgo-1, hil-7, M01E11.1, mab-20, rad-50, K07C11.10, nhr-91, rsa-2, che-11, srh-33, F08C6.5, F17A9.4, F59B10.2, mom-2, F40F4.7, cki-1, cutl-21, fbxb-49,
frm-4, tbc-19, gpr-2, adt-1, Y55F3AM.21, Y50D7A.10, tmem-17, maph-9, cec-8, zmp-5, che-13, F14F9.8, sas-7, W04A8.3, rab-10, asp-4, R04B3.2, cdh-3, mcm-7, ccep-290, T18D3.1, C43H6.6, rip-1, ZK813.5, swsn-4,
alr-1, F26F4.8, daf-10, hcp-6, Y22D7AL.4, rab-28, Y51H7C.15, daf-19, ZK899.6, tmem-231, wdr-31, T26A8.3, cutl-29, C46C11.4, R04A9.7, F52B5.7, arrd-2, Y73F8A.13, mks-6, F10E7.1, fmi-1, cank-26, lgc-20, C17E4.1, osm-5,
che-2, ceh-57, glb-25, toe-2, C45B11.8, dyf-5, egl-43, F32B4.1, F55D12.1, smrn-1, hmg-1.2, nphp-4, mtm-5, C06E7.4, ztf-11, egl-46, dyf-1, F26F2.3, rsa-1, C16B8.4, F54C8.6, fbf-1, W04A8.4, phf-10, mks-1,
C34E11.4, arl-13, C44B11.1, ZK682.7, tra-1, gasr-8, tmem-218, C04A11.2, C39E9.12, C27A2.8, dyf-2, mksr-2, hil-2, sws-1, fbxc-50, tsp-14, bbs-5, dyf-7, ift-74, ctf-18, mnk-1, dro-1, Y57A10C.11, Y53F4B.9, par-4,
Y17G9B.2, ced-3, sysm-1, bbs-9, Y47G6A.32, nlr-1, ift-139, Y75B8A.18, F19F10.11, fbxb-100, div-1, wdr-60, W06F12.3, try-14, T01D3.3, T04D3.1, K02E10.6, F33G12.6, Y54G9A.5, mob-2, F11C3.1, fbxb-78, coel-1, pif-1, tpxl-1,
dyf-13, R05H5.3, Y37E11AL.3, tmem-107, cec-5, tmem-138, tth-1, T02G5.3, dylt-2, smu-2, dyf-3, rgs-9, htz-1, dhp-1, fbxb-111, C17E4.19, che-3, jbts-14, ife-1, H35N09.2, bbs-2, Y17D7B.10, his-24

Structure: ABplapppapp
embryonic cell
Identifier: WBbt:0005970
Parent terms: is a embryonic cell
